# PLAG1 (PLAG1 zinc finger) (part 1 of 2)

Organism: Homo sapiens
Source: GTRD 20.06
Method: at least one ChIP-seq meta-cluster of the factor in the promoter, -1000 to +100 bp from the transcription start site

Bound genes (6059):
TBX3-AS1, ECI2-DT, KCNK1, ALG13, MAZ, FEM1B, GFM1, EXT1, EYA2-AS1, STOM, RABGAP1, MYO9B, TLK1, RBM38, SUMO3, CYB5R3, CIC, AL049796.1, SPCS3-AS1, LINC01257, TMEM150A, MSH6, IPO4, LRRC8A, ENSG00000279809,
COPZ1, CRLS1, VEGFB, PACC1, ENSG00000249540, RPP21, LOC101929609, PKD1, TMEM248, CNOT4, RPS3A, ENSG00000280161, GCFC2, GALNT10, NFKB2, TOMM34, ENSG00000259784, LSM5, DGLUCY, FOXD3-AS1, SNX5, FBXO25, ENSG00000232412, SKIL, MTERF3,
SPAG16, CLCF1, ICA1L, NFE2L1-DT, GPAT4, FKBP5, DCUN1D4, RLIM, CEP295, TZMP1, EIF4G1, BBS9, ZNF507, CATSPERG, POGLUT3, DARS1-AS1, AC009570.1, SYNJ2, HSPE1, SLC43A1, MTMR14, VEZF1, LSM1, ABCB6, RPL13A,
ENSG00000268858, HADH, AC012339.1, PSPH, AC136475.5, ENSG00000197536, TASP1, CDKN2AIP, FTCD-AS1, FAM13A, RANBP10, ZNF512B, WNT9A, PLBD1, SHARPIN, DLGAP3, CAMK2B, CTNS, SLC18B1, ENSG00000130703, HSF2, ENSG00000248925, ZCWPW1, ENSG00000280987, CDKL3,
PAQR9-AS1, ENSG00000233529, MIR33A, TBL2, UBE2N, ENSG00000259080, INHA, ZNF639, RBBP7, MIR146B, GAA, CNP, AC100810.3, MTMR4, PRKAR1B, PDPR, CILP2, TRIM38, DVL2, MIR3661, NFE2L1, STK4, CBFA2T2, C2CD2L, TIGD5,
AP001437.1, KPNA1, SFTA2, MLXIP, LIN7B, MGAT1, SLC35E2B, KAT5, MAPKAPK5-AS1, MPND, TMEM243, FLJ13224, VGLL4, HOXD10, MGRN1, CHKB, MIR4754, SAXO2, COX14, MYCBP2-AS1, ZHX1, LOC124905013, HP1BP3, VAPA, ZBTB7A,
AARS1, ZNF280A, LOC107985532, VCF1, KCNAB2, HMX3, AP000347.2, CDC42BPA, INTS6L, AC009126.1, PCAT19, PSME3IP1, ACCS, DAZAP2, BMI1, SLC30A1, MOB1A, SLC39A7, ZMYM4, AP005329.3, MCRIP1, ORAI1, GAD1, NDUFAF6, PTPN4,
SEPTIN11, PKMYT1, SGTA, DUS1L, ENSG00000258325, P4HB, SLC25A32, DENND6A-DT, F12, ENSG00000167774, TADA3, KAT14, ENSG00000255517, WASHC2A, ERLIN1, HNRNPH3, VGF, NKAIN1, PHF12, MGAT2, ZMPSTE24, BTBD9, TSPAN32, DENR, SKIDA1,
POFUT1, MICA-AS1, ARRDC4, LIN28B, SLC4A2, ENSG00000227540, SRM, ALS2CL, ENSG00000243016, NDRG1, GAPLINC, AP000894.4, TAS1R1, AC024267.6, ENSG00000277511, ADAMTSL4, CEP120, TPH2, NENF, FAM91A1, TCEA2, TBXAS1, TRAPPC8, CYSRT1, PYGO2,
ZNF786, ATG10, PTBP1, AL161729.1, RPS4XP16, ENSG00000235408, ZNF425, ENSG00000272146, ENSG00000271086, RAP2C, FAM47E, HNRNPAB, TTC21B, KIAA0753, MARK4, ENSG00000258728, ENSG00000204685, ATP11A, BAP1, EIF3B, ENSG00000230185, ENSG00000256044, ARHGAP45, SOAT1, AC084398.2,
TULP4, MXD4, OSBPL1A, SUGP1, SPHK2, DIABLO, H3-3A, NR1H2, MKLN1-AS, GPS2, DFFA, CEACAM6, GNL3L, ENSG00000258924, PIK3CD, DUSP22, UCP2, WDSUB1, MRPL16, SLC46A1, RUSC2, EXOC3L2, ARRDC1, RIOK3, EPHA1-AS1,
HDAC5, CUL9, ENSG00000230337, RAB11FIP2, KHK, ENSG00000257327, SLC12A9-AS1, CDHR3, RAB21, DDX19A-DT, PTPRF, AC105219.2, AK6, MYB, TMEM144, MRPL36, KCNE3, DLEU2, SLC9A5, PPP2R3C, LRRFIP2, MPDZ, ABHD5, LFNG, ENSG00000004866,
ANAPC2, RAB31, PELP1-DT, ARX, NHLRC2, LOC105376892, ILDR2, PSAP, HPCAL1, EIF2AP4, SNHG25, RPF2, MLH1, ATP2A2, BCKDK, PTK7, TENT5C-DT, AC010325.2, NES, CDC25C, PXN-AS1, RGS9BP, JKAMP, SIDT2, ANKRD54,
YAF2, GNA11, PCGF3-AS1, MXD1, RWDD3-DT, ZNF428, NT5C, METTL4, SPRYD4, ENSG00000278234, SUPT3H, UNK, RPL19, JMY, PSMC4, PSTPIP1, TSNAXIP1, HSD17B8, OPA1, SERINC4, USP6NL, ENSG00000233514, KGD4, ALDH3A2, MED13L,
CCR5AS, STMN1, MAP4, NSMCE2, MAN1B1-DT, YRDC, SLC7A7, BPNT1, AL359711.2, TXNDC12, GABARAP, TOR1B, PPP1R14B, MCPH1-DT, GNPDA1, CFDP1, LOC105379342, NET1, SELENOOLP, AL035250.2, TMEM64, LOC102723324, HSF1, CMC2, RAG2,
SPACA9, ENSG00000259066, CAPN3, ZNF316, LMF1-AS1, ANO10, FAXDC2, CHFR, ENSG00000249669, RPS19, ZFTA, SNIP1, TNFRSF4, NDUFC1, NMNAT1, MIR3684, AL160313.1, SRRM1, MICA, U2SURP-AS1, GAK, CPNE7, ZNF623, AC007861.2, LINC02525,
APP, USP54, TNNT3, MLLT1, ZNF487, CTNNBIP1-AS1, GBX1, SOX18, TTC41P, AC083880.1, ATP13A1, ADAT3, OGFOD2, PTPRM, ENSG00000262001, GGA1, PCM1, ENSG00000248118, AF241728.1, FAM174B, MPHOSPH6, DENND6A, CNTD1, CAMK2D, NCOA6,
RPS6KL1, PIP5KL1, AKIRIN1, LINC00934, ENSG00000232065, CLDND1, LOC105370777, UTRN, VMA22, TEAD2, ZRANB2-DT, KCNN3, SMARCAD1, NDUFAF4, KIAA1586, SNX2, TRIM29, KLK14, BFAR, ZFAND2A, ABHD4, NSMCE4A, ACTN3, GATM, ENSG00000267082,
NBPF25P, MSTO1, BPI, RPL36A, NYAP1, URGCP, TATDN2, GFI1B, MGME1, CYBRD1, ENSG00000245694, VCPKMT, ERI1, NDUFB1, LDLRAD1, LINC00685, ACRBP, LCDR, ENSG00000250644, GPRC5C, SNX13, CD2BP2, CAPN5, HSPE1-MOB4, PDX1,
RAMACL, SLC22A4, H2AZ2-DT, PDCD4, ENSG00000260430, RAD54L, GFER, CLIC4, ELP3, ZFTRAF1, NOL7, LYL1, SCARNA16, ENSG00000279605, FRAT2, BHLHE40, C10orf88B, APRT, BAMBI, RAB22A, RNF207, PREX1, PALM, OSTM1, THAP7-AS1,
EZR-AS1, CFAP410, LOC124900193, ZNF16, ENSG00000233806, GNPDA2, HOXC6, AL008635.1, MSANTD1, COL9A3, PARVB, TGM2, AL353803.4, TMEM80, GATD1-DT, MIDEAS, ENSG00000253669, COPRS, ECHDC1, GRPEL2, ENSG00000273217, CFL1, NCOA2, AL008718.2, MICOS13,
RGS3, ALDOA, RPL10, TMEM267, SH2D3C, FAM171B, SRSF7, LINC01703, PDHB, ZNF668, TRIM55, KMT5A, ZNRF3, PDCD6IP, PWWP2B, TOP2B, TLR9, DGCR5-1, CEACAM19, ARPC5, DCTN4, CEBPA, ARMCX6, EWSR1, KAZALD1,
ENSG00000257433, ARID5A, VPS13C, PDPK1, MAEL, MCM8-AS1, REXO2, PLXNA3, CCNG2, CHMP2B, AGRN, ACTN1, NUCB1-AS1, ARMC6, RNF166, CEACAM5, ENSG00000132204, CTBP1-DT, GNL2, LINC01270, INTS5, DKKL1, ALAD, MEF2D, NFIC,
LINC02175, ZBTB44-DT, DNAJB12, LYPLAL1, SMPD1, SFMBT1, JPH1, XIST, ELAPOR2, ENSG00000237786, UBA7, GPR176-DT, CC2D1B, BMP2K, RASIP1, WASHC5, GLA, BABAM1, TRAPPC2L, CAPN10-DT, ENSG00000267268, C19orf38, REST, ZIC1, CEP83-DT,
EN1, UBR5, SELENOO, TBC1D8-AS1, TRPC4AP, NOL10, PKP3, LINC02075, NIPSNAP1, KYAT3, LAMC3, TMEM43, CACNG6, PIGBOS1, RAD50, KMT2C, CDK8, SNRPC, GATC, CSF2RB, AC006372.2, RN7SL692P, TSC22D4, NR3C2, SP100,
ENSG00000255236, RAB4A-AS1, B3GNT3, FADS3, SRCAP, GNAI3, ANKRD50, TMEM63B, GRPEL1, PCID2, CCAR2, AC005332.4, ITFG2-AS1, ENSG00000264589, ENSG00000158169, STAT3, KSR1, JADE1, LITAF, AMPD2, TMEM25, OPRD1, AFMID, SLC35E3, AC008738.1,
YWHAB, PSCA, KDM8, FOXK2, EIF3A, HINFP, PRKRIP1, DHX35, ENSG00000215067, CAP1P2, CEP83, GLMP, TRIAP1, TIMM44, UPF3B, SWAP70, ANXA2R-AS1, ALKBH4, AC015912.3, TNXB, GALT, YBEY, ENSG00000232789, ZNF529, MAFF,
MAP2K4P1, GIPC1, PPP1R13B, HRC, MAST3, H2AZ1, MAST1, HLA-F-AS1, ENSG00000251396, MBTPS1, AEN, H2BC8, KCTD14, GBA1LP, CROCCP2, RMI1, USP38-DT, POU2F1, ETV4, SHOC2, SLC16A1, DPP3, AMDHD2, TMPO, DOCK6,
PDLIM1, NRBP1, LINC03235, AL139412.1, ENTR1, TBC1D20, HBEGF, TEX261, NDUFA7, HOXD13, SLC38A1, NFKBIA, RAD51D, UCA1, WDR18, PATL1-DT, AC018926.2, GADD45G, RCCD1, HOXD1, TOR1A, RARG, ENSG00000228624, TAF9, RHCG,
ACTB, MZF1, GEMIN6, EXD2, SGPL1, BEND6, TMEM147-AS1, ENSG00000204055, NDUFV1-DT, CDK5R1, SIN3B, HNRNPA3, NUCLEOLIN, DESI2, AGO1, AL606970.2, GDI2, ENSG00000267881, QTRT1, DLG1-AS1, QTRT2, KANSL1L, TGIF2, AC004771.3, FAM78B,
EIF5A2, RPL8, UBXN1, SLC25A33, PRKAR1A, ENSG00000223768, SLC1A3-AS1, TRMT112, RNF19B, ADCK5, MAX, PKD1L2, ZSCAN26, SLU7, PICALM, PHC2, TRIP6, AC100835.1, FMNL3, GPI, FAM111A-DT, SHMT1, AP000879.2, BRD4, YPEL5,
CTPS1, WDR6, SOCS5, KIFC3, EVI5, RBM33, MAPRE2, BTF3L4, PDK2, AQP10, ANKHD1-EIF4EBP3, CCDC85C, TUBB, LOC124900449, TRAP1, LOC107986277, HOXC5, FKBP1A, UBAP2L, TAF6, NDUFS6, KCTD11, CDC42BPB, TCN2, RPS6KA4,
IER5, CEP162, SLC39A14, FAM242A, DOK3, MACROD1, LZTFL1, PEX10, FAM86C2P, GTF2H4, KATNIP, EXOSC3, MTCH2, STRN3, CORO7, DDX42, CARNMT1, TOP1MT, ENSG00000270385, RAPGEF6, POLI, INTS1, STAP2, PPP3R1, NFATC3,
MICB, FUT1, TIMM22, CNGA1, ENSG00000268903, LOC646548, SEC31A, PKM, PPP1R3B, ICAM5, XTBD1, C17orf58, ENSG00000186301, FLJ30679, ATG4B, ENSG00000272677, DDX5, MOAP1, MRPS24, LDLRAP1, SLCO4A1, ENSG00000243024, KIF9, SRC, SLC2A4,
RPS2, MIR4514, ZNF554, FMNL2, ZFP36, CYP4V2, LATS2, RWDD3, NELFE, GALNT1, MBD3, MRRF, RPH3AL, ZNF518B, ZNF81, NUS1, BRI3, PIK3R4, ADCY3, LMNA, PPAN-P2RY11, TTC21A, SETD1B, CHML, RBM42,
MIR4665, AL031008.1, TXNDC17, PPP1R16B, SLC8A2, DTNB, SHF, SCAMP1, MIF, ENSG00000232480, RNF44, SIRT2, LOC107984948, PLXNB3, DACT3-AS1, PCBP1, MIEN1, DCAF17, INSIG1, TMEM219, TBC1D31, DSCAML1, ARMCX3, AC073957.1, STKLD1,
PISD, GTF2IRD1, RNF215, ZNF771, MTHFD1L, SLC35C1, PLEKHA8, MIR3664, SMIM10, ILK, ENSG00000253917, TEX10, WDR77, NTMT1, STX4, AC009560.1, CPT2, ENSG00000264187, PLD6, USP7, EIF4B, SUPT5H, LOC105375115, MPP3, ENSG00000255050,
UTS2R, AMN, ACAP3, RN7SL657P, DYRK1A, PPT1, LINC00494, HCG27, LMNTD2, HPS3, GHDC, PDCD5, USP36, ARHGAP27, OLMALINC, NMU, MDN1, HOXB2, MLF1-DT, FNIP1, TEX29, ZC3H15, PPFIA4, IKZF3, NPHP4,
ENSG00000177173, PHPT1, SCAMP5, ENSG00000223935, ERC1, AC117498.1, EPHA2, DNAH14, AC016257.1, RBM4B, ATOSB, SRPK3, HDAC2, KEAP1, LRIG3-DT, RHOC, ENO3, ALDH2, ENSG00000228274, GTF2H1, STIP1, ZAR1, RDH10-AS1, C19orf48P, CCDC142,
MYD88, ZNF337-AS1, TMED5, ENSG00000169662, WDR11, NAT10, ENSG00000255966, IMPA1, RRP1, APC2, AC064801.1, WTAP, NADK2, ZNF747, AC009133.3, TXLNA, CHLSN, ZNF276, NCKIPSD, PHF3, LRATD2, CLN6, IRF2, MRPS16, INSR,
UBE2S, ZAR1L, PCSK7, ENSG00000246560, ZFAND2A-DT, RPL17P41, CCNY, NEAT1, IZUMO1, ITPR3, CFL2, WDR17, ISLR2, AL121906.1, PHF20L1, BBC3, GORASP2, COQ8A, ATL2, TUBA1C, ABCB9, TBX6, ACOT11, ATP2A1, CXorf58,
CHEK1, GDF15, SNX1, CCDC32, OSER1-DT, ARMC1, KNOP1, TOGARAM2, FAM3C, ZBTB26, E2F3, LRP3, PTPN13, GATA5, PIWIL4, SLC25A36, NOP10, FHL3, SLC2A1, TNFAIP3, EHD2, MARCHF10, UBE2I, VWA7, CAMKK2,
TTLL12, LINC00523, TNS3, RBKS, HS3ST3A1, SNAI3-AS1, ENSG00000276680, BRDT, MIR3124, FAM86EP, ST6GALNAC6, HBG2, TIMM8A, ARMC10, COL5A3, DNAAF5, AL451007.2, ENSG00000245281, DYRK1B, BZW1, BIRC2, NMRK2, SRF, DTYMK, DNAJA3,
SBNO1, RASGEF1C, ZBTB21, DHRS12, FOXP4, FBXO32, UBXN2B, SURF2, NDUFA11, ATG4D, SNHG5, AL583722.2, ENSG00000268230, ADPGK, AC139530.1, ENSG00000256742, PURB, BTBD1, MTPAP, NCAPG2, BEX2, VMA21, RNFT2, CALU, CARS2,
SPTB, ATP6AP1-DT, ANKMY2, MIR4441, PREPL, ENSG00000226668, TPD52L1, CBX2, OTOAP1, AC008608.2, ENSG00000267740, FAAP100, RPS21P1, ERCC1, REV1, RANGRF, FTH1, AC016738.1, RAB4A, NIBAN1, USF2, HPN, TXNL1, TENT2, DUS2,
ENSG00000259867, USF3, WSB1, FARS2, TTL, SLC44A2, RSPH3, ENSG00000202360, LINC01101, NXPE3, ANKLE2, AP006623.1, TRMT2B, ENSG00000255546, GYG1, CDC50A, CHD2, MPC1, RFX4, SPAG4, NDUFS1, AC018653.1, LINC02614, CLCN4, TIMM50,
KIAA1958, EIF2AK4, STING1, ATP6V0E1, Metazoa_SRP, LTAP1, FKBP8, NAA40, DDX18, PBX2, NDUFS7, MIR3928, RASSF2, MRFAP1, DNAAF1, PPM1H, SNRPE, VASN, ENSG00000223475, ENSG00000197912, HIPK2, POLD2, MIR5189, AC061709.2, MAPK14,
LINC01431, TRIM39, DAXX, SLC12A6, RHEB, ENSG00000234556, SLC4A5, DNAJC13, AC022146.2, TRAPPC3, SYNE1, ENSG00000251151, TMEM47, MIR6753, MAN2A2, TOMM22, EXTL3-AS1, PPP1R13L, SCAMP4, AC005540.1, DNMT3B, AC080013.5, ZNF789, SLC33A1, LINC01278,
ATP5MF-PTCD1, NANOS3, NCOA5, THBS3, BAX, VILL, EPG5, ZNF217, ARID3A, GTF3C2-AS2, TEX14, RNMT, RCOR1, RGS10, ENSG00000259164, KLF4, IQCH-AS1, ENSG00000205794, KANSL1-AS1, SENP8, EEF2, PRKD2, MBTD1, DLG2, POMGNT1,
PHKA2, DNM1, ENSG00000254678, UBL5, CTTNBP2, RRAGD, AP000757.2, TBCEL, CDC73, POLDIP2, CDKN2D, VAV2, HOMEZ, ATG14, RGS11, PDE4A, GTF2B, H1-9P, ACYP2, EXOC3, NUMBL, ENSG00000272170, MAP3K3, RPL13, BAZ2A,
LINC02068, GNB2, AC087752.3, ZNF354B, NAGLU, FAM86FP, UBE2V2, SEPTIN2, NOCT, ATP8B2, ATP9B, TRPV3, CTSV, RBM15-AS1, ARHGEF10, ENSG00000258311, ESYT1, MAP1S, RAN, CAPZA1, CFAP57, CCDC91, BAIAP2, CDCA3, VPS9D1-AS1,
MIR762HG, ENSG00000281311, AC083843.2, SORT1, GEMIN7, DYNLL1, AC135048.3, ENSG00000237301, KCNJ11, LRRC8B, PPIAP68, KCNQ2, SEH1L, RNF217, STAG1-DT, PLBD1-AS1, MIR4515, TAF6L, C10orf55, RAB11FIP4, MYL4, RAI14, PRPSAP2, PTOV1-AS1, PAAF1,
LOC100505942, ENSG00000280303, FUNDC2, GAR1, MRPL27, YWHAG, CEP57, AL442071.1, RBCK1, ENSG00000277502, MAVS, C1orf216, AFG3L2, ARL4A, EDC4, MIR3936HG, SMC3, GAPVD1, MAP1LC3B, ARIH2OS, TIMM29, HSD11B1L, ENSG00000260729, SLC13A3, SLC52A2,
POLR2D, MRPS15, ENSG00000259285, ICAM4-AS1, RABEP1, AC132872.1, GTPBP2, CDC42EP4, ANXA6, RIC1, AF111169.2, PUS1, KLHL28, PRRC2C, RPS5, PPP1R12A-AS1, AGTPBP1, ENSG00000263585, THAP8, CBX6, CFLAR-AS1, AC053503.5, ENSG00000261071, ENSG00000261431, ARHGAP4,
DDX59, AP3M1, CLTC, ENSG00000229927, MIR3681HG, RPL36AP48, ENSG00000140650, SLC25A46, VPS13D, CYRIB, UHRF2, AC007448.3, TSEN2, ADCY6, MTERF2, ATP5F1A, ROCK2, SLC38A5, NSD3, CUL3, LOC124901165, ZFYVE9, SMCR8, ENSG00000235084, PCGF1,
ENSG00000269307, SGO1, ULK4, EMID1, RAP1GAP, ULK3, WDR1, KLF1, NFX1, EPHA1, GUSBP11, KANSL1, TAT-AS1, PPP2R5A, AL358613.2, TCAM1P, CTSA, F8, TACC1, SPCS2, MEGF11, AVPI1, LCORL, SP1, GPN3,
LINC00658, ENSG00000263627, MAD2L1, SIGIRR, SNX8, SDAD1P1, SPIN2B, RBX1, PGLS, FZD1, AGPAT3, ENSG00000257476, POLR3A, ZNF616, PLEKHH3, ZNF467, CARMIL1, PIK3R1, APOE, YWHAQ, RPAP3, SKAP2, RFXANK, TRDMT1, RREB1,
ENSG00000225850, KIDINS220, PON2, PGAP2, EIF6, EEPD1, OSBPL8, LOC124904535, HDGF, ZDHHC5, NDC80, SLC27A6, MRPS7, EMP1, ENSG00000270069, CLPSL2, ENSG00000250432, CYB5D1, ING2, APP-DT, FAM217B, XKR9, IGF2BP3, MIPEPP3, HPX,
INTS6L-AS1, AKT2, OAZ1, ABCF3, CENPT, MRM1, DHCR7, TTC12-DT, NPRL3, ANKRD36, AC010654.1, THOC5, ARSG, LOC101927993, AL118558.3, ENSG00000235181, AATBC, TMEM185A, PPP1CA, TMEM63A, CWF19L1, BUD23, ARPC4-TTLL3, ENSG00000256594, AC007603.1,
RAB24, DRC10, TADA1, HYI, TWSG1-DT, AC087190.2, PRELID1, UVSSA, DPH1, GPHRA, C12orf76, CNPY4, IGLV1-47, NEU1, ENSG00000267751, ASPHD1, LINC-PINT, SRRD, GATAD1, ENSG00000276087, C8G, PRAME, ARL3, GDPD5, GFOD1,
LINC01264, ENSG00000224032, NRARP, ENSG00000174840, DHX34, SDF4, ABAT, ADARB1, CD37, MYMK, ELP6, CACUL1, ACTN2, ARRDC2, CCDC47, LYPLA2, ENSG00000279886, GLI1, RAPGEF3, SLC25A26, NR1D1, ALKAL2, TMEM131L, ENSG00000203804, ZGRF1,
ENSG00000280607, SCFD2, EIF2B3, COQ10A, CTSF, RN7SL30P, SCLY, MTDH, WIZ, TGIF1, ENSG00000227515, MAPKAPK5, CLU, DNAJC28, FGD5-AS1, HES2, HOXB-AS1, ATPAF2, SCAP, NECAB2, KDM6A, PI4K2B, HYLS1, ENSG00000227497, PDCD6,
TMEM273, ENSG00000270604, DCPH1, ENSG00000248334, TUBB4A, TAMALIN, PTPN18, ZBTB1, HPS4, BCL2L12, STARD13, LCT-AS1, FBH1, YAP1, LYPD6B, SMYD3, APLP1, LOC105375589, ITM2A, FLVCR2, MYC, PIK3C2A, ERCC6, GAL, TMEM132A,
ALDH18A1, TXLNG, ALKBH5, FUOM, TOP1, HOXB3, RNU6-7, TENT4A, MARCHF6-DT, SPNS2, PIAS4, RRAGB, ANKRD42-DT, FAM228B, MRPS17, CBX3, TMPRSS4, TRIM37, HOXA7, KLC2, TBL1XR1, EIF1AX, FAM227B, SRCIN1, ENSG00000229388,
FOXH1, RFK, ASXL2, PRSS57, AP000640.1, SRSF2, AC009403.2, CPSF3, SRI, BCL7C, SNX16, CFAP144, ENSG00000234690, THRAP3, ENSG00000271335, IFNGR2, AC073842.2, CBARP, NAPA, GSDMD, IQCK, CAMSAP2, HERC5, RCOR3, ADORA2A,
CAMTA1, DENND4B, RFX1, VPS33A, DICER1, KDM3A, ENSG00000262950, RFX5, AP5Z1, EXTL1, NCBP1, TBC1D14, HDAC6, GLB1L, PSMB3, FBXO33, ABR, UBE4B, SPMAP2L, CCDC124, KCTD5, PTGES3, AC011450.1, NDUFS2, RNY3P11,
DTWD1, COCH, SSR3, MEA1, LINC00351, ZSWIM8, DIMT1, LINC02356, ACAD9, RAD51, SAP30, EFCAB14, COL6A2, GABARAPL1, G6PC3, RPL31, CNOT6L, EME2, CEBPZOS, SLC41A3, RAB33B, TOPAZ1, CCDC88C, PAIP2, MYBBP1A,
PSMD9, MTHFSD, ENSG00000259251, TMCO1, KCNH4, GNA13, YTHDF3, DDX3X, MIR4530, SLC38A4-AS1, SLC31A2, NBPF1, FJX1, SGMS1, RAD9B, RNA5SP490, FAM168A, GOLGA8A, AL158152.2, ENSG00000269054, SS18L1, VCP, FOXM1, IQGAP2, LINC02381,
DDX17, KLK1, TEAD3, LINC01029, TAF8, MAP3K20, CNDP1, RELL1, AC092119.2, SEPTIN6, CLCN7, CEP89, FAAP24, TMEM14C, CHRNA7, UBE3C, CORO1C, BLOC1S1, SMIM45, UCK2, USHBP1, MAPK6-DT, CERS5, ERBIN, BACC1,
P2RX4, ZC3H12A, GSTP1, ENSG00000186854, CHROMR, AP000936.1, ENSG00000267552, BAIAP2-DT, SERPING1, MDM2, IQCN, PICSAR, SOCS3, UCKL1, RBM6, SNX30, SUN2, ICAM2, GUK1, LOC107984643, CLASRP, AC137590.2, PCNT, SLC2A4RG, AC073842.1,
GALNT2, PPFIA1, FBXO31, TAPT1, ZDHHC9, LAGE3, PI4KA, VAV3, SOCS3-DT, SCN5A, CCDC33, ENSG00000255292, FBXW5, ITGAE, ENSG00000225779, RAET1K, MTCH1, PGRMC1, ZC3H12D, ABHD17B, NR2F2, DECR2, XPNPEP1, POGLUT1, C2orf42,
TBC1D17, MRPL11, HMGXB3, ANAPC4, COPS3, RNU6-951P, ENSG00000277830, N4BP3, TTYH2, IQANK1, EIF2B2, LEMD3, NDFIP2, TBC1D8, PRKCSH, PNCK, SNX10, HELQ, TNIP2, GPBP1L1, TNFRSF14, RBBP6, ATP6AP1, ZSCAN2, SNORD104,
MIATNB, LINC01756, ENSG00000200084, LINC01742, WEE1, PSMD2, MPO, TPGS2, GADD45B, STRA6, INTS6, FLAD1, STEEP1, RUNDC3A, AKTIP, FAF1, LAMTOR5, CYP4B1, AC100871.2, AL157888.1, BRSK2, ZFP64, NR2F6, LOC124906712, SEPTIN9,
CDK9, VSIG10L, ADGRE3, MYL5, ABHD16A, ABO, UTP14A, TBCB, SCAPER, RITA1, MAFG, RWDD1, RN7SKP114, ADAM8, PIM1, SLC39A4, MROH5, PPP3CC, ATP6V1E2, SNORA11B, ENTPD4, PKP2, TIMM9, NBPF12, PRKCQ-AS1,
PRPF3, CLCN6, CILP, ENSG00000236790, BCL6, SNTB2, ENSG00000279322, JAK3, EIF3D, TM9SF4, ENSG00000276105, PPP1R16A, AC140118.1, LGALS8-AS1, ENSG00000254497, AL020996.1, CDC42EP5, C7orf25, WWC2, SLC25A43, TRIQK, ADGRL1, AL035427.1, ENSG00000271784, PABPN1,
PRKCA, OSBP2, PA2G4, LINC02352, MRPS2, DRG1, EI24, ZNF699, ENSG00000267778, EEF1A1P23, RPL35P1, ENSG00000244573, SKIC2, CTB-30L5.1, CACTIN, ENSG00000258704, PARN, KLHL12, NOL6, TBC1D10C, LINC01164, LOC102724135, PYCR1, ZFP1, NR2C2,
ENSG00000229291, ENSG00000267312, DPP7, DCAF13, TELO2, PPP4R1, CTSB, IL5, COMMD2, DDX19B, ACAT2, AC006058.3, TMEM120A, PUS7, ABCA7, CCNYL1, MAPRE1, SAP25, AL357078.1, SCRT1, FBXO6, GRIN3B, TPRG1L, RN7SL832P, SRGAP3,
TDG, COPE, ENSG00000225122, LINC00301, AGFG2, CKB, AIDA, NIPSNAP2, TRMT1, TBL1X, IPO13, ENSG00000256514, SRSF9, NECAP2, CLK3, SLC61A1, SH2B3, FBXO17, SEC14L1, VAMP2, RAPSN, DAZAP1, PLEKHA8P1, RPL18, TNFRSF13C,
JAG1, ENSG00000196096, SLC25A42, FBXL19, KLF3, PTP4A2, ATP7B, MED13, LARGE2, FSTL3, TUBB4B, CSGALNACT2, RC3H2, FGD5P1, YIF1A, CDC45, PRXL2C, NBR2, ENSG00000268957, ENSG00000254762, COMTD1, GTF3C2, HOXB7, FAM76B, AL365295.1,
NMD3, RASSF4, AC012506.2, DCTN5, AARS2, NR1D2, CCT6P1, PTPRA, AC133550.3, ZMYND8, HSPB9, ENSG00000258017, CSNK1E, RNF214, IRF9, DPH2, HK2-DT, DDB2, ENSG00000231856, C2CD2, ZBTB49, YES1, MRM2, SH3YL1, CYREN,
TPI1, LINC03015, SEMA4A, AL138762.1, EP400P1, EPS15-AS1, DOT1L, CDC42, ETFBKMT, AC244034.2, TMEM143, NPTN, CDK5R2, CCT5, ENSG00000256167, MIR1538, SLC29A1, RNU2-56P, NIFK, PCED1A, SYT12, ENSG00000256028, SLC39A13, MYLK3, LAMA5,
MTF1, HDLBP, PSMG2, LOC105370532, SLC41A3-AS1, ROGDI, ENSG00000274922, HERC1, DENND6B, MTRES1, ENSG00000239969, PPP1R14B-AS1, PAGE5, FADD, METTL8, ENSG00000270419, USP31, TOP3A, CTSZ, RAB5A, PKP4, AC084757.2, DHCR7-DT, SMIM29, TPP1,
SLC25A40, ENTPD8, MIR6833, KLF11, GARIN5B, VMAC, COMMD3, ENSG00000228288, SMAD4, EIF3J-DT, ANKRD10, RN7SL1, TMEM268, ZSWIM4, ARPP19, COQ4, HMGXB4, HMCN2, HAAO, METTL26, TSPOAP1, PRDM11, CD55, AC073389.1, MAPK8,
IRX4, ENSG00000278865, ICAM1, SNORD35B, PEPD, MRPS30-DT, ENSG00000270607, SLC20A1, AMER3, ENSG00000258620, ENSG00000229365, PTOV1, ZNF521, AOPEP, LLGL1, ANGEL1, SGO2, ILF3, LRFN4, ATP1B2, ELOVL1, FEM1A, ESRRA, SLC1A4, ENSG00000264538,
MTMR1, WSB2, SYNGR2, DYM, SLC7A8, ENSG00000233891, RFWD3, IL40, ADSL, AKAP19, HRAS, SYT5, LBH, ATP1B3, GOLGA5, DYNC1I2, C2, ADAR, RRP36, ADARB2, BCR, MKLN1, PRPF19, EBLN3P, TAF10,
RRAGC, ENSG00000264300, NATD1, ENSG00000277766, EIF1AD, THAP6, HOXD3, DENND1C, AP001412.1, NOXO1, ACO2, ZNF608, GPD1, MGAT4B, DCTN1, SACK1H, PFKFB2, ECHDC3, DPYSL4, STRN4, MARCHF6, PFKFB4, OAT, TMED3, TMPOP2,
MIR4637, ENSG00000279609, AL157387.1, CYTH4, FAM117A, AC026471.5, ENSG00000251161, RAB29, TAPT1-AS1, ENSG00000279584, REEP3, LCK, PSMB1, ECE1, LRRFIP1, ABHD17A, EPM2AIP1, MCC, COX7A2L, NARF, AL731577.2, LPCAT3, SNX3, ZBTB7B, RIOK2,
AAK1, NOP14, C20orf204, ATP6V1G1, RAD23A, AC098934.4, MIR193A, ENSG00000229539, IST1, ANP32B, MAP4K3-DT, HES4, UNC119, VAV3-AS1, AHI1, SPIRE2, LINC02078, ENSG00000165121, KAT7, CAV2, SETD6, ITPRID2, ATP6V0A1, SNHG4, MCOLN1,
ETV1, RN7SL521P, ZNF706, CHKA, AC011731.1, ENSG00000233937, INTS6-AS1, ENSG00000279450, IL4R, TMA7, CASP8, LTN1, TNNI2, RAC3, GARS1, SHKBP1, ELOVL7, FBXO45, ADK, UTP11, ENSG00000245958, WDR20, ZCCHC7, AKT1S1, ZNRF2,
THAP7, AC135782.3, ENSG00000268744, KRI1, TMEM230, R3HCC1, CAPZB, OSGEP, ADGRD1, GAR1-DT, SGK3, ANKHD1-DT, AGO2, ENSG00000215447, RPL23AP79, ENSG00000261549, INSIG1-DT, AL161937.1, DNAJB2, PDE7B-AS1, CA8, TTC3, FAM234A, NHSL3, TXNIP,
RAB3IP-DT, DNA2, AL132796.2, AL162386.2, TGFB2, EP300-AS1, INF2, ARHGAP12, LMBR1, AC005920.1, LONP1, ATP13A4, REEP6, MAPK1, LAPTM4B, DEDD2, SPI1, PNPLA7, GNAI2, NOD2, FMR1-AS1, LMNTD2-AS1, ESPNL, EBP, GTF2E2,
CIRSR, DNPEP, RER1, RAP2C-AS1, CAPN2, CNPY2, TBCD, KLHL30, CACNA1A, BAG4, ENSG00000273345, BLOC1S6, ENSG00000236269, SLC12A9, KCNG1, ENSG00000229694, ADNP2, LINC01285, PLTP, CHMP5, AP001453.1, SLC49A3, PANK1, APIP, SIGLEC17P,
GPR15LG, MAN2C1, DYNC1LI2-DT, AC093249.2, SETMAR, UBAP2, RPS23, MED20, ENSG00000267110, ENSG00000228750, TAFA2, BIN1, RCAN3, GNPTG, RAB11FIP1, MUS81, PLAGL1, MARK2, RCBTB1, ENSG00000260148, ACY3, MAEA, CSF1, TMED2, LCN15,
AL357314.1, HSPG2, CORO7-PAM16, PTDSS2, SLC38A7, ZHX1-C8orf76, CCT8P1, RGL2, TASOR2, SLC26A6, MIR320A, PTPMT1, NSFL1C, RNF187, NME1, TST, ENSG00000248491, ENSG00000270673, FTCDNL1, SLC68A1, ROCK1P1, ENSG00000205424, SLC25A22, JAKMIP1, SNHG20,
USP38, LTBR, COQ7, POLR2J, MIRLET7I, ENSG00000233246, ASS1, SSC4D, PHF19, ENSG00000273155, TNKS2, DNASE1, PGGHG, MYEOV, ARL16, TPI1P2, AC245140.2, HADHA, NCAPH, HNRNPD, LINC03021, STARD4, RPL22L1, BCL2, OTUD3,
OR4F13P, DNAH8, USO1, FAM86HP, LRP1-AS, PLD3, HID1, HM13-AS1, ENSG00000233203, C1QTNF2, SLC25A53, FEN1, CD46P1, ENSG00000159216, AC005523.1, MORN1, CAMLG, CCDC148, ATP2B1, GALNT7, C10orf88, CCDC86, CPN2, TP53I13, SMG1P1,
ZBTB32, MIR4449, C1RL-AS1, COL6A4P1, PLXDC1, CAMK1, USP32, AMN1-AS1, ENSG00000258384, CCRL2, EML4, AC011445.1, ENSG00000260565, SLC35A5, ENSG00000279601, ANKRD16, L1CAM, ENSG00000272562, ABI3, CLOCK, ENSG00000223734, UBE2M, CHD1L, FBXW4, EPB41,
ENO1-AS1, ENSG00000258186, MKRN3, ENO1, BRD7, MKNK2, NME1-NME2, TMC8, C16orf86, SCO2, MIR4664, RSBN1L, CHAF1A, DUSP1, UROD, ITPK1, RHBDD2, NOTUM, MCF2L, PPDPF, SPRED1, THNSL1, MIR4309, ANLN, SYNPO,
AC084125.1, ACOX1, TDRD3, HSPD1, OTUD1, ECI2, ENSG00000260170, BCRP8, FIRRE, ZNF816-ZNF321P, RASAL3, SERPINE2, PDP2, LOC124903629, SLC25A47, ORC6, EDF1, ASAH1, FUCA2, RIMS3, SMAD7, DACT3, SLC25A16, DBR1, ZNF503,
TESC, NKIRAS1, CDK6-AS1, PXMP4, ENSG00000283141, UQCRC2, WSCD2, SHFL, ENSG00000279140, SUPT16H, ST3GAL3, PFKL, ZNF213, LOC101929408, CPPED1, ITGA7, DLX4, NTHL1, CYP2E1, RNF14, PLEKHG4, CSTB, PNRC2, LYAR, EDC3,
IGF2R, FXYD4, AL353803.2, LACTB2, MIPEP, SAE1, PLA2G4E-AS1, S100A16, PAFAH1B3, DBF4, NAMPT-AS1, SCMH1-DT, CLUH, TMEM132E-DT, ZNF580, APPL2, IGSF11, MSI2, CTDSP1, ULK1, SEPTIN9-DT, ZNF526, FMC1-LUC7L2, SLC34A1, MIER3,
ZNF318, HMGB1, ZC3H11A, AC116025.2, TIMMDC1, AC114271.1, MELTF-AS1, ISOC2, DOCK4, ARFGEF3, FER1L6-AS1, PCGF2, PITX3, DENND5B-AS1, SPECC1, SPART, DCK, C1QTNF8, HOXB6, H2AC17, DBNDD1, ENSG00000236445, PRAME-AS, RASGEF1A, SNHG26,
DGAT2, ENSG00000182912, CAP1, CDIP1, AP005482.2, PTMA, NSMF, ENSG00000144785, CDSN, TIMELESS, P3H3, RNA5SP481, SUCO, GON7, MRPL18, PDPR2P, LDLR, LDHA, SIL1, DCAF11, CDC14B, SEC1P, SNHG7, AKAP11, SLC16A9,
COMMD8, NRROS, CDKN2C, PSMA7, KDM6B, SAMD13, CBR1, UVRAG, ENSG00000230813, SLC38A2-AS1, SPINDOC, ENSG00000260352, POGK, REPIN1, ODAD3, LAMTOR2, PRKAR2B, CASKIN2, NAB2, AC026202.2, MFSD12, FSD2, SLC12A3, COPS5P2, HIPK1,
VMA12, ZCCHC2, CDCA4, ENSG00000260285, LGALSL, FABP6, KIF1A, TMPPE, LEKR1, TRAPPC11, SRFBP1, RHOA, HNRNPM, ZNF267, LTV1, G3BP2, MYO1C, AC084024.3, EFHB, ABCD1, HNRNPA0, AC022364.1, RNF181, ENSG00000257808, PPA1,
KMT2B, DDX49, PRSS27, LARP7, CTRB1, KLF2, XXYLT1, ASPH, AP001893.3, ENSG00000255145, TBC1D15, PRELID3B, KCTD15, SEC11C, MEPCE, ZC3H6, MON2, PIAS1, DNASE2, ZKSCAN2, CELF3, TMEM54, ENSG00000260123, EPB41L4A, MIR3646,
ZNF865, TLE6, ANKRA2, IMPA2, CRY1, REEP5, OGDHL, GTF3C6, KMT2A, METTL5, MRPL15, ENSG00000259522, ENSG00000226900, GLRA3, LINC01275, RAD23B, WWP2, ZNF503-AS2, HERC6, ILRUN-AS1, AL034548.1, MINDY2, MLX, KIF18B, MIR210HG,
SMARCA4, KATNAL2, FBLN2, ENSG00000258957, RERE, ANKRD11-AS2, PHYH, CCDC61, FAABTP, RAD9A, LOC124900275, TNRC6C, CMTR2, AC084864.1, ENSG00000267321, DDX54, F11-AS1, LEF1-AS1, WDR74, PRKAG1, MBD6, MAP4K3, PNKD, ENSG00000231304, VPS8,
ENSG00000124224, CDK20, NCS1, IMPACT, LOC105371062, AL691403.2, UTP25, MSH5-SAPCD1, ARID4B, GRHL2, AC010997.5, PTGER1, SH3BGRL3, AL442128.2, ATP5PDP1, ETV2, HADHB, AL137060.3, CDH24, LINC00867, GPCPD1, SDR39U1, OSBPL5, CAMK2N1, SRGAP1,
PACRG, PHACTR1, EHBP1, KIF16B, NUP98, YPEL1, TTLL11, C17orf75, TIGD1, MIR4276, STK17B, ARAP3, DMTN, AL138831.2, PDHA1, QTGAL, LOC101929566, SPOCD1, AP001107.3, AC120498.9, NALT1, KLKP1, PMS2, LNC-LBCS, TTC31,
COMMD4, DIPK1A, IGF2BP1, AC026803.2, ENSG00000226200, PARP6, CMTM3, ENSG00000232912, MIR451B, POU6F2, BRCA1, CALR, CDR2, TMEM126B, CSAG4, SNN, CORO2A, ZCCHC4, PER2, MON1B, MIMS1, WIPI1, CLN8, ENSG00000279407, CAV2-DT,
CCDC180, GEM, KIAA1143, SYNCRIP, AKAP7, LAMTOR1, CPQ, MYO9A, ADISSP, JMJD1C, GATAD2A, ENSG00000279212, UTP18, HBZP1, AP1S2, NPHS1, ANKRD11, ZDHHC4, ASB7, ENSG00000253374, C6orf52, MAD1L1, GATA4, ENSG00000244239, HMGCL,
GGACT, CFAP251, RNF220, SLC36A1, ENSG00000272162, CCDC97, LNPK, AP3D1, ENSG00000259943, GID4, ZNF584, LMF1, ENSG00000276494, CRB3, CARMIL2, LOC124901355, MAPK4, BBX, JMJD6, LNPEP, ARAP1, SH3BP2, MARCHF9, ICA1, GNAO1,
ZNF593, PRPF39, SUPT4H1, LINC00654, DBI, KISS1R, SLC7A5, TXNRD1, MIB2, RPL23A, ENSG00000282995, MIR4470, SERINC5, PCYT1A, SINHCAF, AC079801.1, OSGIN2, GCAT, NAPEPLD, ETFA, ARID4A, SHROOM1, RRP8, ADAMTS6, C1QTNF1,
LOC124904890, MYPOP, GRK6, SNORA71D, AC022098.4, NT5M, MIR1470, PMPCA, SMYD4, ATF6B, OSR2, ENSG00000167807, AL139246.5, ERP29, KLF10, LINC02181, AGTRAP, SPECC1-DT, CLN3, HS1BP3, LINC02734, AC113391.2, DUS4L, AC027682.6, SLC60A2-DT,
CYTH3, SEL1L3, POLE3, GTF2A1, DDX31, ENSG00000232098, LINC02733, LARP4B-DT, GPC1, SLC7A5P1, H1-10, SKP1, GHRHR, ING5, ENSG00000224614, AL136301.1, TBC1D4, LARGE1, CHD9, MMP11, MALAT1, PRR5-ARHGAP8, CASC2, MIR7111, DOHH,
XRCC6, BMP2K-DT, KLHDC3, ENSG00000279827, STAG3L5P, ENSG00000197943, SMYD5, PCCB, IKBKB-DT, PER1, BLVRA, CCR7, ENSG00000258285, GCK, ATP2C2, FBXO7, DNAJC8, LINC02213, SBNO1-AS1, LAMP1, CCND3, SCPEP1, SLC16A5, CLEC3B, DDX10,
KLK13, WDR43, GMPS, C5orf47, MYO15B, DEPDC4, MECR, FALEC, MYDGF, RHEBL1, ATXN2, DNAJC12, DUSP28, TLL2, LINC01639, MIR1293, MARCHF8, LRBA, SCARB1, ENSG00000279979, C6orf62, DDRGK1, LIG3, ENSG00000279959, ACTG1,
GPNMB, FAM114A1, EP300, ZPR1, ENSG00000225741, RBMXL1, METAP1D, ICE1, DICER1-AS1, ACACA, ENSG00000268510, PRR5, ACBD4, CEP19, TPD52L2, ADAMTS3, CHSY1, MRPS11, PSAPL1, LMX1B-DT, ALAS1, HBP1, GAPDH, ENSG00000260403, DCAF10,
SDHAP1, LOC101928525, APPL1, SNRNP25, NR5A1, TMC6, GAS5, LRRC37B, MLPH, ENSG00000237054, AKAP12, CCDC116, AF213884.3, ETV6, ENSG00000259347, ICAM4, KRT8, JUNB, KLHL32, LINC02140, LARP1, ENSG00000283208, SMOX, LDB1, CDH23,
HSF4, FIZ1, STK33, PGLS-DT, NMRAL1, XRCC2, ENSG00000259003, CCDC24, SC5D, ENSG00000237864, RBBP4, ATG4A, IPO5, KHDRBS1, NADK, SNORD101, TTC12, CHTF18, KAT2A, WWC2-AS2, DLGAP4-AS1, SYBU, RGS12, ENSG00000230555, RAPGEFL1
